GO term: mannose-6-phosphate isomerase activity
Species: Sus scrofa
Database: Gene Ontology annotations
Description: Catalysis of the reaction: D-mannose 6-phosphate = D-fructose 6-phosphate.
Identifier: GO:0004476
Parent terms: is a intramolecular oxidoreductase activity, interconverting aldoses and ketoses
Aspect: molecular function
Evidence codes: IBA biological aspect of ancestor; IEA electronic annotation

Genes annotated directly (1):
- MPI (mannose phosphate isomerase): enables, IEA; IBA
